Organism: Homo sapiens
Source: Probes & Drugs

Targets (6):
- HSD17B10 (hydroxysteroid 17-beta dehydrogenase 10): biochemical pActivity 4.6
- KDM4E (lysine demethylase 4E): biochemical pActivity 4.55
- HPGD (15-hydroxyprostaglandin dehydrogenase): biochemical pActivity 4.55
- IMPA1 (inositol monophosphatase 1): biochemical pActivity 4.65
- ALDH1A1 (aldehyde dehydrogenase 1 family member A1): biochemical pActivity 4.55
- GAA (alpha glucosidase): biochemical pActivity 4.6

Compound: ML351 Analog
